Organism: Homo sapiens
Source: Enrichr library PheWeb 2019
Set type: genes mapped to variants associated with a trait
Resource: http://pheweb.sph.umich.edu/

Genes (14):
PPP2R2A EGFR PRKD1 SEC14L5 SREBF1 PDE8B KCNQ5 ANK3 ME3 CGAS SLC38A1 LMCD1 CSMD1 RAD23B

Set: Nerve plexus lesions
